Organism: Homo sapiens
Source: miEAA, miRTarBase mature

microRNAs (35):
- hsa-miR-6717-5p
- hsa-miR-6740-5p
- hsa-miR-487a-5p
- hsa-miR-4684-3p
- hsa-miR-34a-5p
- hsa-miR-3665
- hsa-miR-513a-5p
- hsa-miR-3197
- hsa-miR-1205
- hsa-miR-4710
- hsa-miR-150-3p
- hsa-miR-3945
- hsa-miR-4307
- hsa-miR-6862-5p
- hsa-miR-34c-5p
- hsa-miR-5196-3p
- hsa-miR-558
- hsa-miR-548au-3p
- hsa-miR-4253
- hsa-miR-449a
- hsa-miR-744-3p
- hsa-miR-509-3p
- hsa-miR-6847-3p
- hsa-miR-622
- hsa-miR-4777-3p
- hsa-miR-449b-5p
- hsa-miR-6854-5p
- hsa-miR-4316
- hsa-miR-6765-5p
- hsa-miR-4781-3p
- hsa-miR-487b-5p
- hsa-miR-92a-3p
- hsa-miR-1263
- hsa-miR-657
- hsa-miR-125a-3p

microRNA set: ANKS1A
